Relations of Homo sapiens XCL2 in curated interaction databases, through Pathway Commons

XCL2 interacts with CCL2 (BioGRID) [PMID 28381538]; CCL20 (IntAct/BioGRID) [PMID 28381538]; CCL21 (IntAct/BioGRID) [PMID 28381538]; CCL26 (IntAct/BioGRID) [PMID 28381538]; CCL28 (IntAct/BioGRID) [PMID 28381538]; CCL5 (IntAct/BioGRID) [PMID 28381538]; CCL7 (IntAct/BioGRID) [PMID 28381538]; CCL8 (IntAct/BioGRID) [PMID 28381538]; CXCL12 (IntAct/BioGRID) [PMID 28381538]; CXCL17 (IntAct/BioGRID) [PMID 28381538]; CXCL2 (IntAct/BioGRID) [PMID 28381538]; CXCL3 (IntAct/BioGRID) [PMID 28381538]; CXCL5 (IntAct/BioGRID) [PMID 28381538]; ERF (IntAct) [PMID 33179750]; FOXJ2 (IntAct) [PMID 33179750]; GCM1 (IntAct) [PMID 33179750]; HHEX (IntAct) [PMID 33179750]; HOXA6 (IntAct) [PMID 33179750]; HSF2 (IntAct) [PMID 33179750]; IRX5 (IntAct) [PMID 33179750]; IRX6 (IntAct) [PMID 33179750]; KLF4 (IntAct) [PMID 33179750]; KRTAP1-3 (IntAct/BioGRID) [PMID 32296183]; KRTAP10-9 (IntAct/BioGRID) [PMID 25416956]; NFATC1 (IntAct) [PMID 33179750].
XCL2 interacts with NFATC3 (IntAct) [PMID 33179750]; NKX2-2 (IntAct) [PMID 33179750]; NOTCH2NLA (IntAct/BioGRID) [PMID 25416956]; NR2C2 (IntAct) [PMID 33179750]; NR2F2 (IntAct) [PMID 33179750]; NR2F6 (IntAct) [PMID 33179750]; PF4 (IntAct/BioGRID) [PMID 28381538]; PF4V1 (IntAct/BioGRID) [PMID 28381538]; RUNX1 (IntAct) [PMID 33179750]; RXRG (IntAct) [PMID 33179750]; SIX6 (IntAct) [PMID 33179750]; SOX14 (IntAct) [PMID 33179750]; SPI1 (IntAct) [PMID 33179750]; TFAP2A (IntAct) [PMID 33179750]; XCR1 (HPRD) [PMID 9632725]; ZIC1 (IntAct) [PMID 33179750]; ZIC3 (IntAct) [PMID 33179750]; ZNF710 (IntAct) [PMID 33179750].